Gene list: HP_INGUINAL_LYMPHADENOPATHY
Species: Homo sapiens
Database: MSigDB 2026.2.Hs, Human Phenotype Ontology
Description: Inguinal lymphadenopathy. Enlarged lymph node located in the inguinal region (groin). []
Exact source: HP:0034751

Members (6):
- DCLRE1C (DNA cross-link repair 1C)
- ISG15 (ISG15 ubiquitin like modifier)
- PLCG1 (phospholipase C gamma 1)
- RAG1 (recombination activating 1)
- RAG2 (recombination activating 2)
- TRAF3 (TNF receptor associated factor 3)
